drug target
Homo sapiens, Enrichr library Enrichr Users Contributed Lists 2020

Set type: gene lists contributed by users
Resource: https://maayanlab.cloud/Enrichr

Genes (843):
FFAR1, HDAC5, IL5RA, APOC2, FGG, NEU1, POR, KCND2, B4GALT3, VDAC1, CALM2, KRT1, PROCR, HBD, CHRNA6, MAP1A, GPX7, EPHB1, MPL, SLC12A1, JAK1, HTR3A, MT2A, FADS2, AMN,
RAC1, ABCG2, ATOX1, SMPD3, CHRNA3, NAGS, CACNA1B, ORM1, GABRG3, LTA, ATP8A1, HLA-DQA1, SF3A2, ALDH18A1, MUC2, HSD11B2, SRC, ARF1, PTGER4, NEU2, CYP2C19, CRBN, EGFR, PROC, IGFBP7,
SLC25A29, MT4, GRIK3, FLT4, ENPEP, TOP1MT, ACP1, CCKAR, LRP1, SLC13A2, DLAT, TSSK1B, LGALS1, PIK3C2G, PDE6B, RARA, CUBN, CADPS2, ESRRB, ABCB1, MC1R, CACNA1C, TFF2, SCN4B, MMP3,
S100A7A, PKLR, CHRM4, TUBB3, GSTA5, FOLR2, NR4A3, SLCO1A2, CEACAM21, CDC42BPG, IGFALS, ADORA2A, GRM7, TNFRSF1A, PSG3, EPHA2, FER, PLA2G4A, CPB1, CAST, BLK, CSF3R, FPGS, DHRS3, ST14,
ESRRA, HP, CEACAM7, GABRA5, NOS3, AURKC, CA6, DAPK2, CANT1, TAAR1, TAS1R2, ADRA1D, SEC14L3, NDUFA10, ABL2, KRT6A, MCHR1, SLC18A1, PDPK2P, RIPK1, SLC12A7, RIOK3, HNRNPH1, MYH9, PIK3CA,
GPR55, PLAT, CAMK2A, C1QB, RAMP3, NAGLU, TAOK1, LYZ, ME1, ATP4B, S100A2, CCKBR, MMP11, GCDH, PSG9, CYP11B1, PPP3R2, NAGK, CYP4A11, PPP2CB, SSTR5, AGT, CASR, SCN7A, CD274,
FBP1, MMP12, MAP4, GSTM3, RYR2, PDE4C, HGF, NUCB2, SELE, NDUFA7, ITIH4, PRDX6, PRKACA, RRM2, GRIK4, KCNA7, CNGA1, ADCY1, CYP26A1, AGXT, PDE2A, ACTG1, B4GALT2, RBP1, CA12,
GPX5, DRD3, HRH1, RPSA, HNF4A, DAPK1, FTH1, BBOX1, VTN, KRT6B, NNMT, CYP2C9, CADPS, PADI4, CPN2, GLUL, NFATC1, PDXK, EGLN1, S100A8, SLC1A5, FURIN, MARK2, PDPK1, SERPINB2,
SLC16A1, BMP4, TRPV3, FGB, SH2B3, SLC1A6, CYB5R3, MPG, PRKCZ, PRSS2, EPCAM, GRIA1, CD86, SLC18A2, DAPK3, PRKAB2, APRT, GDF5, MMP14, SGK3, PTGER3, CAMKK2, NEK9, PRKCE, LEPR,
SHMT1, GLT6D1, PADI6, NPSR1, PHB2, CHRNB1, CFTR, PTK2, RPL18, DDC, ANXA2P2, ADORA3, FGA, ANXA2, KRT2, PLK1, MAP3K12, GPX4, GCLM, FARSA, SLC13A3, SSTR2, NOD2, CASQ2, GAD1,
TPI1, GFER, HTR3B, KCNJ18, PRDX5, HDAC11, PRSS3P2, FDX1, S100A6, NCOA2, CYP1A2, CEACAM5, TRPA1, KRT7, DYRK1B, SCN5A, SIK3, VWF, IL23A, GRIK5, GRM4, GPR35, PRG2, CALR, AOC3,
HLA-DQA2, PRSS3, MMP28, ADK, FOLR3, TH, ADH1B, ATP1A1, SDHB, SLC25A15, DDAH1, AHCY, ATM, HAPLN3, MS4A1, HRH3, SLC12A4, FGF1, RBP4, CCND1, ADRA2B, NTRK2, COXFA4, CFB, KCNA10,
SLC22A8, AMT, ENO1, SCN4A, ALKBH2, MT3, TAGLN2, TPH1, PLAUR, IFNGR1, PIK3CD, ITIH1, PGF, ANKK1, MCL1, MARK4, GANAB, BMP2K, EPHB4, KCNMB2, TLR9, MMP13, MGP, PMP2, DGKA,
TAOK2, GRIN2C, IKBKE, PDE6H, SLC23A1, PDGFRA, EPHB2, F13A1, FOLH1B, TRAPPC3, IL1RN, MAP4K4, TLK1, GLP1R, CYP21A1P, CHRM5, FGF23, CHRNA4, PKMYT1, PCCA, GPI, KCNA2, KRT5, CYP2B6, AGTR1,
MOCOS, EPHA1, OPLAH, HSD17B2, SLC16A8, SULT2B1, CXCR1, LGALS3, KRT6C, KCNA1, INS, PEF1, PTGIR, JAK2, MAP3K1, MARCO, NR1H3, PTGS1, CD3G, SLC16A7, STK24, ADRA2C, F11, PIM1, HCK,
TNK1, SLC5A5, ATP4A, FXYD2, CYP27B1, THRB, DCLK3, CYBA, F7, IGLL1, TYMP, PTAFR, GABRB3, CPN1, HNF4G, HTR1A, SLC25A22, IL1B, CYP3A43, ABCC1, C1R, SLCO2B1, PTK2B, KCNK6, RAC2,
AQP1, PRKCD, LATS1, HAPLN4, PLA2G2D, FTCD, HTR1B, MST1R, TGM2, C8B, S100A9, GRIK1, SUCLG2, PTH2R, SLC25A2, ITK, CANX, SEMG2, ADA, ALDH1A1, NPR1, IL4R, OPRK1, NDUFS4, F3,
MMP9, COMT, F5, APOA4, BGLAP, ALAD, FARS2, KCNC1, SCO1, LALBA, NEK2, PPIF, ABCB5, ACACB, ABAT, PCYT1A, ALDH3A1, SLC25A13, MAPK15, SLC22A12, KCNJ9, RPL14, PRKCB, HTR2A, RAMP1,
CD44, TTLL3, PDE6C, PAM, PDE4B, APOA2, AXL, MAP2K1, IMPA2, C9, MTNR1A, ACSL1, CYP11B2, RBP3, CHIT1, HPN, GPD1, AVPR1B, RNASE1, PNLIP, CIT, KRT16, CYP26C1, GPRC5A, KCNH2,
PTGDR, GLRA1, CD80, ANG, ANXA4, KCNJ5, PTPN4, S100A7P3, MAP3K2, CAMK1, LSM6, MGMT, TTR, PARP3, RDH12, COL1A2, NADSYN1, APOC3, GOT2, CPT2, MET, MYLK4, PLD1, GLS, KRT9,
AZGP1, PADI1, CACNA1H, AARS2, MMAA, CCL2, CLK3, CYP4A22, ESR2, CLIC1, PC, TAS2R16, CACNA2D2, F10, SLC7A7, SSTR3, FOLH1, BDH1, C5, NDUFB4, LTK, CAMKK1, SLC6A5, PFN1, PTGER2,
HAL, FTL, GRID1, RPSA2, VIM, KCNJ12, GLDC, GAPDHS, CSF2RB, AHSP, TSSK1A, NDUFB10, SLC25A10, PDE9A, OXT, PCSK1, CD22, SERPING1, EIF2AK4, HSD3B2, SERPIND1, LIPT1, PSMB8, PAH, CA3,
CACNA1A, SLC22A6, SLC12A6, TPO, ORM2, TGFB1, SLC13A1, ATP1A2, SLC1A1, MMP15, HRH2, CCR5, HTR1D, MT1X, RDH8, ADH1C, PSG6, P4HTM, GLRX, KCNMB3, CA1, PSG7, GSTO2, SRP14, SLC5A2,
TYRO3, TXNRD1, SERPINE1, HADH, CTRB1, KLK1, SLC6A3, ATF4, CHRNA2, IFNGR2, LDHAL6B, GPT, KRT10, TGFBR1, CHAT, NTRK3, ANXA1, TOP1, RHO, RIPK4, CYP2C18, ALDH5A1, PIM3, MERTK, PDE6A,
RIC3, CYB5R1, IL1A, CEACAM1, NOLC1, SPTLC1, NDUFA5, IFNG, SDHA, STAT5B, CYP21A2, CTRB2, BLVRA, AKR1B10, AHSG, MAP2K3, MMP19, ADH1A, EHHADH, APOA1, PDE4D, AKR1A1, EPHA7, SEC14L2, DCXR,
EIF2AK2, SMPD1, SLC38A3, OGDH, KCNMB1, RPS6KA4, GM2A, APOL2, ALAS1, KRT8, CSNK2A1, STAB2, VCAM1, HDAC4, HAPLN1, GRIN3A, IGLL5, FASN, TP73, CYP3A5, TNNC2, HSD17B8, HCRT, KCNQ1, CACNG1,
PRLR, GNMT, ABCC2, CDKL1, VKORC1, PPCDC, CLK2, ADAM28, TFPI, SUCNR1, VAMP2, GMPS, NQO1, BMPR1A, PTK6, LARS2, HPD, ELN, SULT2A1, ACY3, MTTP, CDK17, CEACAM6, EGF, PHYH,
ITGB1, TNFSF13B, APOL1, CD33, GSTA3, DPYSL2, CARTPT, ACAA1, STMN4, PIK3R2, TTK, TERT, GPX2, GAPDH, CSNK2A3, CHRNA5, SBK1, ADRA2A, SLC6A4, CLEC4E, PYCR2, CHRM1, MAPK13, FGFR3, CHRNB4,
PYGB, SCTR, C1QA, RPS19, RARRES1, SLC16A5, HAO2, STK32A, GLYAT, ASPA, FAAH, HLCS, NT5E, ANXA3, TAT, OBP2A, CYP51A1, CBX5, C8orf44-SGK3, TAC3, PLG, MMP21, ENPP1, NR1H4, CACNA1D,
SOD1, PSG1, PRODH, NAGPA, CREB1, SLC7A4, GRIN1, MMP25, BDKRB2, CYP2E1, GPR18, SEMG1, PON1, TKT, HTR5A, PRSS1, LYN, OAZ3, DBH, SLC6A1, COL3A1, KCNN4, C4BPA, GSTA2, ADCY5,
KCNC3, PRKG2, XDH, OPRL1, LMAN1, BCL2, ASRGL1, FYN, RPS6, ANO1, AKR1B15, SIGLEC6, RXRA, SLC36A1, ROCK1, PANX1, RPS6KA1, C1QC, CASQ1, CTLA4, PROS1, STK17B, CFI, FOLR1, RCAN1,
PDE6G, YES1, KCNB2, SLC12A3, HCRTR2, TUBB6, CD52, ME3, SLC22A7, SLC25A18, RDH5, GHRHR, PSG8, KCNC2, SREBF1, FGF2, IL6R, TACR1, ALDH1A2, NOXO1, GLS2, GABRA6, F13B, HIBADH, S100A1,
SNRK, PSG4, KCNK9, LCT, DDR1, FPR1, OXSR1, GSTA1, CTNNB1, SMPD4, CD4, CHRNA9, CYP11A1, OBP2B, HNMT, HSD17B1, SRD5A2, APP, F2, HSD3B1, KCNJ1, PLA2G1B, PLA2G2A, KCNQ4, TSPO,
NTSR2, S100A16, MTR, STK3, CA7, HBB, CA5A, P2RY2, APOH, SLC16A3, IDH2, PPARG, HPR, S100A7, LDHAL6A, GUCY2C, CDK2, IL17A
